Organism: Homo sapiens
Source: Harmonizome dataset MiRTarBase microRNA Targets
Set type: microRNA
Association: target gene-microRNA associations from low-throughput or high-throughput microRNA targeting studies
Measurement: association by data aggregation

Genes (9):
HYCC1, GADD45A, HMGB2, ATM, MTF2, DICER1, EP300, USP8, SERBP1

Set: hsa-miR-374a-5p
Link: http://mirtarbase.mbc.nctu.edu.tw/php/detail.php?mirtid=MIRT004566
